vesicle fusion with Golgi apparatus
Candidozyma auris, Gene Ontology annotations

The joining of the lipid bilayer membrane around a vesicle to the lipid bilayer membrane around the Golgi.

Identifier: GO:0048280
Parent terms: is a vesicle fusion; is a Golgi organization; part of Golgi vesicle transport
Aspect: biological process
Evidence codes: IEA electronic annotation

Genes annotated directly (2):
- CJI97_005301: acts upstream of or within, IEA
- B9J08_005219: acts upstream of or within, IEA
